Organism: Homo sapiens
Source: GTRD 20.06 (part 15 of 18)
Method: at least one ChIP-seq meta-cluster of the factor in the promoter, -1000 to +100 bp from the transcription start site

Bound genes, continued:
AC092757.2, AC234778.2, RNU6-1312P, MIR3176, AC100793.2, BFSP1, AC091488.1, ACYP1, PITPNM3, LINC02193, SLC25A13, Z69666.1, LINC01315, TXNDC15, MTCO3P41, ENSG00000265818, RPL10AP6, RNU6-793P, RN7SL33P, ENSG00000279838, GS1-279B7.1, KRTAP10-8, PRELP, ENSG00000276087, GSPT2,
ATPAF2, AC092590.1, RNU6-1005P, MIR548H3, PIK3R2, CMTR2, AL358394.1, OXA1L, ENSG00000241661, RN7SL303P, LINC00689, ENSG00000228807, HIF3A, MROH6, ENSG00000197692, FAM229A, ALDOA, ENSG00000272164, AP4M1, BLVRB, COPS9, AC023669.1, PEMT, ENSG00000280303, FIGNL2,
OR9K1P, RFC3P1, SNORA11B, ENSG00000229542, SMIM18, ENSG00000277986, ODAD3, RPS3AP20, AC022509.4, ENSG00000277809, TMEM98, MIR6893, LINC01203, AL031674.1, ENSG00000262879, ENSG00000235479, CCDC97, TUBAP6, TSR1, DEFA7P, TSC1, MTND1P19, AC092337.1, ENSG00000259441, ENSG00000227986,
ARL1, PON3, TMLHE, ENSG00000219891, IFTAP, ENSG00000255547, NOBOX, SEPTIN7P9, KCNN2, AL355310.1, LOC101927822, AC136489.1, MYD88, CCL14, SLC6A18, PDYN, ENSG00000253257, CLYBL, PAXBP1-AS1, TFF2, VPS35L, AC090503.1, PPIAP36, CAVIN3, RPL36P15,
DVL3, MIR7161, DPH3P2, AC004023.1, ANHX, CHORDC1, ENSG00000269130, MIR624, ENSG00000225671, SSU72, RNVU1-18, DMRTB1, POMT2, MIR4783, LOC100289479, CCDC80, PELP1-DT, LOC124902100, ENSG00000271938, LINC02431, RPS5, FAM241A, ENSG00000245750, ELF1, ENSG00000250011,
S100A10, FBXL4, AL139161.1, CTTNBP2NL, GNG12-AS1, FAM230I, RN7SKP60, ATP5MFP2, MTND3P9, ENSG00000255875, LINC00472, ATP5PBP8, AC073071.1, WWP1, DHX32, VPS13D, EIF4E1B, ENSG00000264663, ENSG00000233025, AC092669.1, ADNP2, AF127936.1, RNU6ATAC36P, ENSG00000268412, RPS10P8,
ENSG00000283220, FEM1A, ENSG00000232508, AC092059.1, AL050404.1, PPP2R3B, AC073655.2, ENSG00000279718, C12orf42, TMEM69, BPIFB4, TEX22, ZNF143, ENSG00000279550, RN7SL518P, TTC39C-AS1, VPS41, ENSG00000260865, ENSG00000249601, CCDC57, GPR166P, DLL4, LRFN5, TANAR, CLDN14,
PPFIA2-AS2, LINC02440, HEXD, ENSG00000229559, ENSG00000281162, RNGTT, TRIM2, ANO6, LDLRAD2, LINC00207, EHD2, OR51B5, RN7SKP115, H1-10, ENSG00000271429, AL359878.1, OR5H7P, MIR1269B, HTR5BP, ENSG00000280227, IDO1, UST, LINC01876, ENSG00000268407, ENSG00000249820,
TYMP, GPR171, KIF6, ENSG00000257062, ZBTB49, GPC5, SLC1A1, TRMT10B, RNA5SP351, LINC00877, ENSG00000237674, C5orf46, OCIAD1-AS1, ENSG00000241162, TUFT1, AP002433.1, ENSG00000249237, MIR9-1HG, MYOM1, MIR4747, THRB, NEDD9, LSR, ARHGAP4, CHI3L2,
AL022328.3, CRYBB2P1, 5S_rRNA, LYRM1, AC069444.1, IFT74-AS1, CILK1, MIR383, ARAP1-AS2, ZKSCAN3, ITGAL, AP006547.1, ENSG00000254396, RNA5SP97, ABCG2, ENSG00000198022, OR51P1P, LOC105379829, ENSG00000223967, NF1P8, AC105105.4, RPL37P6, ENSG00000249956, LRRC2-AS1, SH3TC1,
SPATA6L, NFIL3, GPR132, RBM47-AS1, MIR548AI, DOCK2, LOC124901619, ENSG00000276494, INSM1, ENSG00000237936, FAF1-AS1, TNKS, COIL, URB2, MIR548O2, SESTD1, AC022039.1, ADRM1, BACE1, AC016747.3, LINC02492, SRP14, PGM5P3-AS1, PCNP, SLC1A2,
ENSG00000234025, MIRLET7A2, RPL23AP43, RPL34P23, BLOC1S1, NFATC4, AL353052.1, WARS1, ENSG00000279056, ENSG00000278908, SNX9-AS1, ENSG00000201423, ENSG00000255169, AC069234.5, ENSG00000219150, OR51C1, CEP78, ENSG00000234513, ENSG00000234076, PRDM8-AS1, ENSG00000259546, IKBIP, KRT15, SLC4A9, NCAM2,
NBPF14, ZNF571, MIR3143, AC004771.3, CPZ, RPS6P14, ENSG00000266913, ZFP82, ABCB1, ENSG00000229112, PTPRG, ENSG00000250264, MIR1208, LOC375196, ENSG00000151327, XPO6, ZNF317P1, TNXB, CDH7, PACRG-AS2, ACP6, PPP3CC, RN7SL586P, ENSG00000233996, LOC101929073,
RNU6-1011P, NFKBIZ, HMGN1P32, AC023906.3, ETV5, SPPL2B, ENSG00000260590, ADAD2-AS1, NDFIP1, NRG4, AC092295.1, OTUD6B, HOXA5, KRT18P41, ENSG00000176659, RNU6-191P, UAP1L1, IFNA5, IGHV1OR21-1, AC005330.1, TP53BP2, CDC20B, OR10A3, PPEF1, PRR35,
AIRIM, NARF-AS2, BCAT1, ZNF765, CAD, OOEP, STYX, ENSG00000267713, PRAM1, ENSG00000235514, THEM6, AC012360.2, ENSG00000279023, ENSG00000230160, HOXC-AS1, OR13D3P, RNA5SP241, ENSG00000274259, SPATA31G1, AC005592.1, RPL34P18, RNVU1-21, ENSG00000228695, ENSG00000279396, CALB2,
RN7SKP140, TMEM129, SYNE3-AS1, AC092338.1, PIEZO1-AS1, SNORD22, CLDN4, ERAP2, GORASP2, LINC02870, ENSG00000213310, SNORD116-7, ENSG00000214222, GNAZ, RNU6-1197P, ENSG00000268438, GRM8, ENSG00000224301, TRBV24-1, ENSG00000229256, GH2, PSME3, ENSG00000234570, ERFL, OR5AZ1P,
IGLVV-58, DUX4L34, LINC02542, EVA1A, LRRC59, TSPO, MOSMO, LOC100129607, CLEC19A, MIR4694, BCAS1, ESS2, ENSG00000269473, LINC02577, DRC4, RPL32P26, DEFB134, HMGB1P35, WWTR1, RNPC3-DT, USF2, MSL2, MIR124-1HG, MIR645, AC068492.1,
CSF3, ENSG00000267518, DNAH2, AHSA2P, RNA5SP340, RNU6-836P, ENSG00000278830, TRBV14, CARD11, LINC02875, DLG2, C1QTNF3-AMACR, BNC2, LINC01751, CHML, RPL23AP10, CCDC163, ENSG00000280675, STAC2, ENSG00000281571, TMX3, ENSG00000274884, ENSG00000260184, ENSG00000271412, AC009088.2,
AKTIP, PIP5K1B, ENSG00000234595, EXOSC3, RPL26P20, MIR382, LRRC32-AS1, LINC01483, AC005696.2, LXN, CARMIL2, ENSG00000262953, OSTN, MYOZ3, PTGES2, ADAMTS7P3, CWC15, LINC01337, PSMA6, C1orf74, PTPRN2, TMEM182, LYVE1, CHD9NB, ZMYM6,
ENSG00000240766, DMAC1, ENSG00000225839, DUSP28, ADCY6, FBXO31, POU6F2, RPL31P35, ENSG00000240244, RNU4-32P, ENSG00000256263, ENSG00000230997, TCEAL9P1, SNORD38A, RCC2P4, ITGB4, ENSG00000244559, ENSG00000272282, LZTR1, CHRNA7, LGR4, GOLGA7B-DT, KRABD5, RPS23P8, ENSG00000253126,
UTS2B, SDHA, HMGN1P33, KARS1, AL646090.1, FERMT3, RIPK2, SNORD1C, CLUHP6, RNF183, USP11, KCNC1, ENSG00000278388, PRAC1, ENSG00000232060, RNU7-160P, MTA3, NDUFA2, SPATA20, ENSG00000270993, SLC66A1, GCG, LOC124909425, ENSG00000277653, TPRX1,
SLCO1A2, ZFYVE26, JMJD6, ENSG00000181741, AC013549.4, AL137003.2, TAS2R5, U91324.1, RNU6-322P, SUPT20H, LINC02275, RNA5SP483, RPS23P2, PSMB8-AS1, ENSG00000254712, ACTR3, BMAL2-AS1, ENSG00000267634, MTCL1, LOC100419447, CHKB-CPT1B, ENSG00000254213, ZNF433-AS1, LOC105372990, ZNF746,
ENSG00000232467, BLOC1S3, BCAT2, TMEM109-DT, CLIP1, ENSG00000226878, ERVMER34-1, ENSG00000247324, PSMD8P1, LINC00457, AP001442.1, ENSG00000230092, CCT6A, AP001025.1, AP1B1P1, ZNF169, ARHGEF12, DEFB125, CFAP74, AC005546.1, RPL12P20, ZNF273, ENSG00000255508, LINC02711, LOC124900344,
C1QTNF4, CYB5A, PLD6, DHX15, GEMIN2, AC005921.2, ENSG00000242613, UNC5C, EVA1B, GABRA1, SUMO1, ADAP1, RHOG, AC100768.1, CDK15, RIC1, PDGFA-DT, RGS3, ERG28, RTP3, AIFM1P1, RN7SKP177, DNA2, UTRN, SLC23A2,
AL359081.1, ENSG00000257767, ENSG00000237863, AC008937.3, ENSG00000269693, GALNT13-AS1, OR6V1, LINC01788, AC095050.1, AC108515.1, ARL8A, LRRC61, AC110769.2, ACP5, ENSG00000226229, MRPS16, RCC1, AKAP2, TNS4, AC104389.5, MIR550A2, ENSG00000237875, TMSB15A, AC107958.3, ENSG00000271086,
RNU6-213P, RN7SL494P, ARID2, ENSG00000226131, ST8SIA5-DT, ENSG00000257341, RBMS3-AS3, ENSG00000249175, LTF, ENSG00000282950, LOC390282, CLEC4G, H2BC14, NATD1, TMIGD1, LINC00452, EXOSC2, TENM4, LINC03106, ENSG00000244239, AC090651.1, RN7SL647P, GMIP, PSMC2, BTNL8,
LYPD1, ENSG00000278678, ATP5PB, AL162582.1, NPIPB12, ENSG00000280333, AC004975.2, LOC101927188, AC022154.1, AC008738.2, MMP1, SNW1, IL12RB2, CTXN2, ADAMTS8, FJX1, SACK1B, FGFBP3, DEPDC1B, AC005303.1, AC109309.1, TRAV8-4, AC008415.1, AC032019.1, ENSG00000216425,
DNMT1, ELOCP24, LOC124906280, LINC03078, C1S, HSPD1P14, SERPINB6, ENSG00000168852, FAM90A1, SHQ1, POLR2F-AS1, BRD3, AACS, LOC124904668, MIR93, RPL17P23, USP12, ROMO1, ENSG00000255418, RN7SKP53, OR5I1, SNORD25, PDK4, ZNF426, ENSG00000283229,
SNORD65C, AC010336.6, RN7SL28P, VCL, LINC00269, OR7D2, AC011509.1, AC010976.1, AL354861.2, ENSG00000267162, ENSG00000257052, ENSG00000279273, H2AZ2-DT, HORMAD1, EIF4E3, ENSG00000218757, TOMM70, WDR20, CWH43, AADACL4, RNU4-48P, ENSG00000279594, ENSG00000259632, ZNF608, AC012507.3,
MIR2114, CDH5, RPL23AP56, AC105924.1, ZNF442, ENSG00000249271, GTF2F1, TBX19, PTPRVP, RNU6-430P, OR10AE3P, AL589990.1, LOC100419616, TCERG1, LDLRAD4-AS3, RPL35AP15, ZNF592, RNU6-1110P, ENSG00000276667, AC005154.3, ENSG00000279815, ZNF883, MIR1226, B4GALT1, SGF29,
LINC01432, LINC03122, AC005332.2, TJP1, COA4, ATP13A3, CLEC4E, DPP7, ENSG00000283460, CEP43, PTGES3P5, DZANK1, AP1S3, AP001775.2, ENSG00000234336, PTPN6, RPL7AP24, GIMAP4, RNA5SP264, SASS6, WASHC5, ENSG00000254489, ENSG00000233197, SPATA4, TAF6L,
ENSG00000247993, ENSG00000236355, MOCS2, ENSG00000213028, OSTF1, MIR4672, ENSG00000242683, MS4A2, ENSG00000224093, MIR588, ZBTB11-AS1, ENSG00000255294, GAPT, AL354892.1, AL392048.1, RPL18AP9, IL15RA, TMEM100, SAMD9, CER1, ENSG00000259367, TLR7, AC091820.2, TRBV22-1, AC074135.2,
SPNS2, TACC3, ENSG00000264300, AC022447.3, ENSG00000279673, LOC124909446, AC011498.1, SHARPIN, STON1, ENSG00000228816, TMPPE, ENSG00000228238, IGHVIII-67-2, ENSG00000274430, THEM5, HLA-B, AC103858.2, TBXT, MYLK4, RFESD, GARS1, ROGDI, AL121852.1, YEATS2, ENSG00000260828,
RNA5SP468, LMO1, IGSF9, AL160286.3, KRT18P3, ZEB2, ZFAND2A, LOC102723786, MIR3125, ENSG00000233576, SPTBN5, ENSG00000248987, FRG1FP, PMS2P4, ENSG00000226068, RNY4P20, AC087623.3, FBXW7-AS1, KRABD1, ENSG00000249278, TTC7B-AS1, GTF2IRD1, AL731537.2, ENSG00000249360, RNU7-133P,
PSMD9, ELOCP23, RNU7-1, ENSG00000279244, SNORD15A, ENSG00000271109, GPR157, AC010761.5, NFX1, AC007106.1, LINC02135, RNU2-11P, TMEM222, ENSG00000231445, AC100778.1, ENSG00000248916, LINC01205, AL592431.1, ENSG00000277288, OR2W2P, KMT2A, RASA4, TRAM2, ENSG00000244604, ENSG00000231060,
TRBV19, RNU2-61P, AC090630.1, AC007406.1, CCDC86, ENSG00000267191, MOGS, SETX, ENSG00000111850, CCDC43, WEE2, LINC01436, EZR, SCN7A, CUL3, NR0B2, CHIAP2, B3GALT9, CUBN, CORO6, MIR6823, ENSG00000229816, PYY2, MTDHP2, PLCL1,
GSK3B-DT, CCNG1, ENSG00000260265, NDUFA3, TPD52L2, LRRC28, CLCNKB, TNFSF4, COASY, ENSG00000204662, AL031705.1, PIPOX, PLEKHH3, ZNF554, LINC02225, TTC9-DT, GATM, C16orf95-DT, PRPS2, TRAV10, ENSG00000270495, ENSG00000248334, PRDM7, ENSG00000272068, PKD1L1-AS1,
TOR1A, ENSG00000280060, AP003027.1, ENSG00000224407, CCDC171, OOEPP2, NEURL3, ZBTB7B, MT-TT, ENSG00000261611, ZNF462, RRN3P4, LINC02067, CORO1C, ARMCX5, TECR, ENSG00000270200, MAGOH-DT, ENSG00000227002, ENSG00000272710, ESCO1, AL021878.2, SRXN1, RNASE12, DKKL1,
TUBAP1, DACH2, AP002892.2, RPL21P104, ZNF667, CEACAM21, AP000785.1, RPL9P2, ENSG00000271343, EHD4, TMEM243, ENSG00000228055, GAS7, LOC100421308, MIR150, MANCR, ENSG00000273570, ENSG00000277715, AC025465.3, RABGAP1, ENSG00000236944, ACAN, DNAJA4, AL136146.2, RN7SL434P,
PPP1R7, MYO1H, CHD9, TRAJ1, ZNF366, LINC01826, PRR23A, ENSG00000267676, CDH10, PTCSC3, ENSG00000280417, MRPS9-AS2, SELENON, LIN7C, LAMP3, KCTD10P1, ARRDC1, ENSG00000281566, ARHGAP27P1-BPTFP1-KPNA2P3, ENSG00000271404, ENSG00000253820, POLR1B, AC120498.6, MIR200CHG, IGHV3-76,
TMEM272, TIMM13, DCN, ENSG00000235354, PDCD5, SPATA2P1, RNA5SP362, Z94721.1, PTPRO, HAAO, MISP, HSPA14, UMODL1-AS1, DCAF5, S100A7P1, LOC124903619, AC004492.1, DDC-AS1, TUBB4BP2, AC007663.4, ENSG00000279840, AC051649.1, AL080313.1, PLEKHG5, GRIN2B,
ENSG00000250966, LINC00317, AL121583.1, ENSG00000258359, ANKRD26P4, PANO1, SH3RF1, EMG1, LOXL2, OR1X1P, NCAN, PRDM4-AS1, C17orf75, Z97198.1, ALG6, ENSG00000241439, TEX38, TOP3B, ENSG00000225978, ISY1, NOXA1, ENSG00000259513, ENSG00000271680, IGKV2D-30, DOC2B,
GLT1D1, AC044839.2, METTL17, LINC00710, ACTR3C, MTND5P29, PCAT5, AC092142.2, MT-ND6, MIR3169, SCN4A, DCAF11, RPL7P25, LOC105377259, DIS3L2P1, CCZ1B, PTOV1, HROB, HSPB9, NENFP1, USP2, MIR4519, ENSG00000259665, SLC28A3, RASGRP2,
ENSG00000256073, AC116312.1, YBX1P7, ENSG00000227205, PLEKHA6, RASSF10, BNIP3P24, LRRC8B, ANKRD42-DT, ENSG00000248840, ENSG00000213331, TRAJ36, PSMC1P1, AC021534.1, TWNK, UPK1A, MDFI, AC125603.1, AC074011.1, TACR3-AS1, ENSG00000270607, AC004917.1, AL596451.1, POLR2J2-UPK3BL1, ENSG00000255361,
GIMAP2, LRCH3, ENSG00000232809, ALMS1, RTL5, EEF1A1, ENSG00000268080, AC112211.1, TAF7L, ENSG00000250644, PANK3, ENSG00000197364, ENSG00000237797, AL137026.1, ENSG00000280138, RPSAP15, RNU6-1036P, H2AC25, ADAD1P2, LOC124906189, PRPF8, ENSG00000228259, AC008250.2, ENSG00000272383, TRMT112P8,
ENSG00000225580, TREX1, GAN, AC138028.3, ENSG00000224069, Z95114.4, TSHR, HEXIM2, ATP5MC3, AL451042.1, MTCYBP11, ZBTB1, DHRS11, ENSG00000253912, CLU, ENSG00000250656, KLF6, TTC12, MIR141, EXOSC4, TMEM67, CCDC137, CADM4, ENSG00000268061, ACSM3,
C12orf43, MIR516A2, AC007679.1, ENSG00000236860, NMT1, AC008115.4, TECRP2, LIPT2, HGS, ENSG00000279368, KIF1B, RNU6ATAC38P, LINC00486, ENSG00000276496, ENSG00000243810, ENSG00000264093, RPL18P4, APC, ENSG00000258557, AC121761.2, SMAD5, FNTA, GTF2IRD1P1, AC132872.3, SNX10,
AC005280.1, ENSG00000253072, RBSN, FYB1, KCNH2, SCGB1D2, LOC124900520, RN7SKP216, SMARCAD1, AC012564.1, AL031658.2, ENSG00000226022, DEF8, ENSG00000250962, HIBCH, RNA5SP175, ECE1-AS1, ENSG00000234004, RPS20P29, RN7SL828P, ENSG00000249721, ZFP14, ENSG00000241888, ATXN2, ENSG00000273009,
BCRP8, ENSG00000239465, GRAMD1C, ENSG00000232789, RNA5SP397, ENSG00000261793, AC007673.1, ENSG00000272277, OR51E2, ENSG00000167807, MRPS5, MIR30E, LOC105377261, ENSG00000180172, ENSG00000224121, SERPINE1, FAM24A, ENSG00000255866, RPL21P55, AL122034.1, RN7SL153P, NAA30, ENSG00000244657, RNU4-88P, ENSG00000249215,
MIR8062, ENSG00000271500, THUMPD2, ENSG00000250039, ERG, MRGPRX9P, TMTC2, MYH15, SLC29A3, NAT10, ENSG00000270255, ENSG00000278072, CFAP97, C1QTNF9, ENSG00000234041, RPL10P5, HAO1, TXNDC9, LOC105369515, AL353651.1, WASHC2C, NDFIP2, AL451069.2, AC008875.1, ENSG00000243864,
ENSG00000272714, MT1E, CCNP, MRPL19, ENSG00000267640, ENSG00000232908, AC019209.3, PI16, ENSG00000260371, LOC124900540, AL022323.3, ENSG00000236352, VPS8, MIR3622B, AC074029.3, RPL17P39, RPL27P4, MIMS2, EFNA4-EFNA3, LINC02480, AC091133.1, RNU5E-7P, RNU6-1044P, AC092168.2, CKAP2LP1,
VPS4A, AC002511.1, AC114501.3, OR4U1P, RPL21P7, AL049840.3, UBA52, ENSG00000257763, ENSG00000215067, CCDC13, CDHR3, ADGRG6, OXCT2, ALKBH2, SMC1A, ANXA2R-AS1, RPL37, AC008808.1, BLTP1, AC007879.2, ENSG00000283528, LRCOL1, FTH1, LOC100128655, ENSG00000233483,
SNORD36A, RAPGEF4-AS1, SLAIN1, UGP2, CLP1, PRPS1, ENSG00000227887, SMURF1, PDZRN4, GNAQ, PIM2, ENSG00000237158, ENSG00000266013, ENSG00000236017, CAPRIN1, TK2, LOC124900563, LOC100419073, NR2F2-AS1, DIP2A, PARP10, ENSG00000233008, ARHGEF37, ENSG00000280285, DNAJA3,
LINC02096, DAZAP2, UQCRH, LINC02008, NFIX, ENSG00000277311, AL023881.1, ENSG00000177803, CPM, LRP6, KLF14, RN7SL766P, ENSG00000174680, LANCL1, PIEZO2, CFHR4, KDSR-DT, SERPINI2, ENSG00000241913, ENSG00000260213, ENPP7P4, OSER1-DT, OR4F15, NTRK3-AS1, ENSG00000267623,
ENSG00000219669, C2orf69, ENSG00000253819, LOC101927040, AC080013.3, ENSG00000267737, AC138123.1, HECW1, BOLA3-DT, OAS3, SLCO1B1, ATP5F1CP1, AL035658.1, IGHV1-24, OR2AT4, RGS5, P3H4, EXOC2, ENSG00000267756, ADGRE1, ENSG00000267264, RPS7P10, RNU6-1144P, AC044849.1, ARL6IP6,
NXPH4, LOC124900310, ENSG00000253172, SNX33, ENSG00000224322, TIMM21, ABCA5, MIR4252, MRPL34, USP51, AC004083.1, HOXC8, KRTAP19-9P, TTC39C, DOCK5, AKAP8, MKRN2OS, MIR4432HG, SDAD1-AS1, RNU6-942P, TIAL1P1, SNORD104, ENSG00000234678, LOC107985792, ATOSA,
ENSG00000249519, ENSG00000258376, RAD51-AS1, QSOX2, ENSG00000253049, ENSG00000242440, SEC61G-DT, AC145207.7, LINC01627, ARGFX, CARD18, ENSG00000233644, MIR1972-1, AC008121.3, LOC646804, ARMC5, RALGDS, KLHL28, MIR3667, AF038458.2, AC018653.3, PCDHB14, GPN3, MIR3170, LOC107984948,
AL133245.1, RNU7-192P, RGMB, ENSG00000225816, TRAV26-2, VWA3B, AL390726.3, KCTD2, SLC34A2, ASCL5, NT5C1A, ODF2L, RALGAPA1, KRTAP4-8, ENSG00000220540, ZPR1, ENSG00000252096, HNRNPCL1, MIR124-2, AL035416.1, FBP1, BEST2, ENSG00000233058, CCND2, KCNH1,
FDPSP3, RNU6-1236P, ENSG00000216721, MIR4257, IGFBP7, ENSG00000259238, FBLN5, CCDC42, ENSG00000236555, ENSG00000269469, ENSG00000234267, TLR9, SLIT2-IT1, GGT1, CREB3L1, RNU6-670P, RNA5SP274, ENSG00000186047, FAT4, MAGI1, ORM1, AC010163.1, IGLVI-42, BMAL1, ENSG00000235431,
EEF1A1P35, AC015802.1, MICU1, LOC100422622, PRKRIP1, NEDD4L, RIPK4, BOLA2P3, NANOS3, RNU6-56P, ENSG00000272135, DENND10, ENSG00000232713, IGHVII-53-1, OTUB2, AVP, DCAF15, RPS6KA2, TEX56P, AC073115.1, SLC1A2-AS2, AC083880.1, ENSG00000212051, SMG7-AS1, ENSG00000180803,
ENSG00000271205, EMX1, LINC01962, LCLAT1, AC010809.2, AP002383.2, NOL4, SCML4, MIR4755, CCR5, ENSG00000280078, LOC100506444, ENSG00000253218, ENSG00000249270, POF1B, ENSG00000255909, KRCC1, NXT1, ENSG00000255949, ZNF540, ZNF675, ENSG00000278026, CD46P1, ENSG00000243404, ASS1P1,
CCDC88A, AC067817.1, ENSG00000230593, ZSCAN5A, RN7SKP109, UNC5CL, ENSG00000230337, NFIA-AS2, RAC3, ZFYVE21, RNF103, ESF1, RNASE13, LINC01258, VMAC, UBE2D4, MIR4676, GBA2, RPL17P17, ENSG00000273291, HSD3B7, AC104389.2, FRG1-DT, ENSG00000225329, AREG,
IGHV3-52, AC145423.2, LRIG2, CARMIL1, AC009269.3, RN7SL559P, AC021422.1, RAB3GAP1, GPR20, ENSG00000254929, RN7SKP238, CD209, ENSG00000240774, ENSG00000259786, SLC67A1, YWHAZ, ENSG00000226881, PTPRU, HAUS8P1, UXT, MIR548AR, AP000781.1, IHO1, TAS2R13, AC026124.1,
ZNF140, ENSG00000275997, BMF, AC010531.7, ENSG00000219608, ENSG00000224550, ENSG00000270228, PIP4P1, HERC5, ENSG00000213772, CHST15, SYNE3, MRPL50, AC098868.1, DNAI3, ENSG00000234773, ENSG00000186076, RN7SL170P, TRAPPC2B, MIR4729, HYPK, FIS1, DCDC2B, ZCCHC4, LRRN2,
ENSG00000267001, ENSG00000215864, LY6K, ENSG00000233010, SNORA77B, LINC01234, AP000793.1, AL365181.3, DOCK8-AS1, VCAM1, ENSG00000214111, ZNF674, ENSG00000249768, ENSG00000272822, NAV1, ELFN1-AS1, ENSG00000205625, AC066595.1, ENSG00000280196, AC008434.1, GPRACR, ENSG00000267725, ENSG00000278957, EHHADH, DRC11,
LOC100420116, ENSG00000283000, TNF, NSG2, LINC00564, MS4A10, KRT8P15, ENSG00000261863, NUDT22, ENSG00000237107, PSMC1P4, NACA, ENSG00000231840, MIR152, MVK, RUFY1-AS1, RNU6-662P, ACTR3BP2, ENSG00000226324, AL162151.1, LINC02352, AC009812.1, ENSG00000231585, CD151, AL731563.2,
THAP9, INSR, ENSG00000258474, SULF2, IGF2R, AL133230.1, KMT5AP3, NGLY1, FAM216A, AL592166.1, PTPMT1, POLR3GL, FAM3A, RNU6-1278P, RNU6-1285P, RNU5E-10P, MRPS35P2, ENSG00000178457, AC079779.1, AL358176.1, DCDC2, ENSG00000279179, ENSG00000248846, AC008655.2, LINC01741,
ENSG00000241738, C18orf54, ACTL7A, GPR6, ENSG00000279705, LRRC32, LOC124903422, BACH1-IT1, ENSG00000225925, VWA5B1, ENSG00000256650, TERT, CSTPP1, MIR4436A, ENSG00000253382, SLC24A3, AP005062.1, RNU6-724P, WDR25, ATG9A, RPS26P4, LINGO1-AS2, CERS1, AL022067.1, PRR14L,
HEPACAM2, MTND6P24, AC073862.1, APOC1, LOC100419572, SNORD45A, TMEM26-AS1, ZFP3-DT, AL136295.2, UBA2, LOC100419812, ERFE, MIR4285, PTPRD-DT, AC009831.1, ENSG00000253964, ENSG00000271309, ZNF398, MT-TN, ENSG00000256720, CD96, URGCP-MRPS24, BLOC1S5, CLEC16A, ENSG00000255552,
ENSG00000251215, ENSG00000231926, MYO1B-AS1, ZNF277, A2M, RPL35, RNA5SP118, GTF2IRD2, LOC124900519, ENSG00000231004, ENSG00000224671, KLHDC8A, ENSG00000219986, SPCS3-AS1, ENSG00000230729, BCRP2, GFAP, BANP, ENSG00000230157, GPR63, PET100, KRTAP5-11, ARHGAP5, ENSG00000224277, AP001972.4,
CHCHD2, CFAP107, SDAD1P1, DSTN, PLA2G4E, OR4N5, ZFP36L1, LOC101929106, KRT18P65, ENSG00000227077, ENSG00000280347, AC145423.3, CNMD, CEP68, ENSG00000279029, ENSG00000241134, RPH3AL-AS1, AC091917.1, FCHSD1, SLC25A5, STEAP1, SEC11A, AP005901.2, NBR2, ENSG00000267765,
DHX30, GOT2, AL139288.1, AC020913.2, ATP5PDP1, ENSG00000272662, ENSG00000235911, SLIRP, TAS1R1, MIR4726, CHROMR, ENSG00000227063, ENSG00000283179, MIR3167, RN7SL552P, TMED7, AC012413.1, GTSE1, R3HDM1, SMIM13, MIR1976, ENSG00000272053, C10orf71, ENSG00000250705, NR2F6,
DCAF13, PROKR1, ENSG00000215006, AC092354.1, CLPTM1, VAV3, LANCL2, LINC00709, ENSG00000232387, AC107072.1, HOXC-AS2, ZSWIM3, NTHL1, TSN, RAB26, ENSG00000111780, ELK4, AL807752.3, LINC02704, AC034236.3, MTCYBP21, RNF213, LINC03123, RNA5SP450, IGHV7-81,
AL133279.2, MIR941-5, RNA5SP465, AC139530.1, ENSG00000260165, IFNAR2-IL10RB, CIMAP1A, UBE2K, ENSG00000271365, MIR6715A, ENSG00000218502, LOC124900382, LINC01884, CSNK1D, AC090365.1, MRPS21P5, ADGRD2, ENSG00000166272, ZMAT2, FHL1, ENSG00000250980, OCM, NAP1L2, AGBL4-AS1, OR8U3,
ENSG00000269547, ENSG00000272677, KLHL7, NOX3, AC004052.1, ENSG00000224535, RPS13P6, RGS19, EIF2AK3-AS1, ZNF750, MAP3K10, AC069148.1, CNGB3, ENSG00000252580, CRISP2, RPS2P21, GIPR, MKX, AKAP9, SMARCAD1-DT, ENSG00000280406, TMEM26, GPSM2, ENSG00000262636, KLHL3,
RN7SKP167, AL513218.1, AL049646.1, AC003982.1, ACAD9, GRHL1, LOC100421402, HABP4, LOC105369595, LONP1, OR2T3, PRKG1, DNM1P49, AC011005.4, ATF3, LINC01630, SREBF1, RNU4-63P, LOC105374989, ENSG00000224943, RBFADN, AC025284.1, AC244453.2, ZNF260, SNORA10B,
ENSG00000279976, LOC124901168, ELOA2, RN7SL405P, ENSG00000273444, IGLV4-3, AL136115.1, YTHDF2, ENSG00000231331, TMEM160, SNHG1, PLCB4, ANKRD28, AC079328.2, SNORA70E, DPY19L4, LOC124900383, HACL1, RNU2-9P, CEP126, LERFS, ABAT, RNA5SP210, VARS1, DUSP9,
ABHD16A, ARHGAP9, LOC124904403, ENSG00000270802, TRIM15, RNY1P12, TPSD1, GRIK1-AS3, ENSG00000270996, GNAI3, SUMF2, ENSG00000248785, AC026765.2, AC007347.1, TTF1, SLA, ENSG00000279174, DUBR, AL590560.2, ENSG00000255288, ENSG00000276884, TTC34, HMSD, RN7SKP187, C1orf159,
TMSB15B, AC087289.2, MLH1, ENSG00000267149, AL360091.3, ENSG00000218682, AL049795.2, BCAR1P1, RNU1-138P, ENSG00000255664, LINC00488, RNU6-687P, LINC00664, LOC101928253, LOC105370954, ENSG00000235290, ENSG00000279302, CCDC47, RC3H1, LIX1, TRMT112P5, BRSK1, BOD1, AC027243.2, AC092810.3,
ENSG00000251715, OR2P1P, TACSTD2, AC004076.2, RPUSD2, RNASE7, TMEM248, GRWD1, ACO1, GAS2, LINC03236, IAPP, AC089998.4, COX6A2, ENSG00000263312, ARL2BPP6, AL449983.1, MIR3142HG, AC092747.1, ENSG00000226212, BTBD9-AS1, AC244093.4, ENSG00000213888, HGF, ACADL,
PDCD6IPP1, MIR3180-5, ZDHHC11B, AC092265.1, ENSG00000237092, ENSG00000228548, RPS18P3, ENSG00000188985, RBISP6, PFDN4P1, VN1R6P, HILPDA-AS1, DENND2A, AL391863.2, AC092920.1, ENSG00000259854, AC022201.2, ENSG00000257414, ENSG00000272172, NPEPPSP1, AKAP3, MIR6879, MIR6857, DAAM2-AS1, ENSG00000271115,
ENSG00000273025, AC010320.3, MACC1, LOC101928924, RNU6-833P, MYO5A, DALRD3, AKAP1, ETNK1-DT, IMPG2, GFRA3, MMP11, RNU6-195P, AC073569.3, ADO, ENSG00000130201, RAB6B, ENSG00000230328, ODAM, ENSG00000279609, AP003306.2, SYNE2, WHAMMP4, DND1, LAMC1-AS1,
OR6C4, COG5, CHMP4B, ENSG00000239696, AC124045.1, AL050331.2, A1BG-AS1, MYBPC2, AC137630.4, TAF5L, AC004754.1, PPFIA1P1, DAD1, ENSG00000227621, ENSG00000215349, LOC100131441, AL513534.2, ENSG00000274322, HYCC1, MIR4641, MMP10, AC024132.2, LINC01565, ENSG00000261047, LINC02683,
BMS1, LINC01919, KDM6A, AC099518.6, EPB42, PTH1R, C14orf180, AC046195.2, ENTPD6, LMO4, MEMO1P5, LOC100287539, DHX16, LINC01816, PGK2, LINC02213, AC114763.2, ANKRD44, MAP1B, IL6ST-DT, PAICSP7, AC148477.2, LOC101927914, MRPS30, AMMECR1,
TRBJ2-7, ENSG00000271587, HNRNPA1P21, RNU6-478P, AC079612.2, ENSG00000258529, ENSG00000219368, ZNG1B, ZNG1A, PDZK1IP1, LINC02055, CITED1, AGL, AC006159.2, AC245884.1, ENSG00000250441, LOC124903413, AL355802.3, LOC124902819, MIR7850, BEST3, AC022558.1, SLC35E1, ZNF717, MIR4665,
KIAA2013P1, ENSG00000215440, RPL21P12, ADH1B, ALX4, LOC105374308, HSPA5, CA7, AC012615.5, CTNNA1-AS1, ENSG00000270099, ENSG00000271569, SLA2, SAA4, TNFSF18, ENSG00000250191, FRMD4B, RN7SL736P, NCOA7-AS1, SMASR, ENSG00000259094, LINC02395, ELOBP2, KLHL25P1, SNORA84,
MRPS7P1, AC015987.1, CFAP97D2, ENSG00000276074, RPL36A, BID, ENSG00000231533, RAPGEF3, LYRM4-AS1, NACC1, HK2-DT, SACK1E, MC5R, ENSG00000251325, KRT14, AL109811.4, GPRASP3, RPS2P23, RNY1P6, ENSG00000243501, TENT4B, AKAP8P1, FHIP1A, KLHL22, AL079343.1,
MIR151B, AMIGO3, OR4K8P, KLHL6, CD19, GPR15, ENSG00000258568, RNU6-1194P, HLA-K, AC022726.2, HSPA8P3, LMF2, CFAP52, PRPF19, MPDU1-AS1, TRIM40, ENSG00000226767, AC004156.1, ENSG00000241286, AL133346.1, ENSG00000274299, ENSG00000261472, ENSG00000275033, ENSG00000257048, ENSG00000277907,
FA2H, LOC102724929, AL133372.3, IGLV3-19, AC103769.1, LINC00924, ENSG00000232111, CLTC, AC074138.1, SOX3, AMDHD2, MIR302F, XDH, DCAF8, DNAAF11P1, AP1G2, TMEM86A, SLC17A5, LOC101060000, RNU6-494P, VNN3P, RNU7-27P, ENSG00000259477, SON, MIR494,
SERPINB2, ENSG00000224984, ADCY8, GALNT9, ENSG00000283411, DHRS2, PAIP2, RPL23AP85, LINC00113, AC009163.6, SSH2, DDX18P2, CTRB2, CBLL1-AS1, WRN, BLOC1S2, LOC101927358, TAT-AS1, PANK1, CD164L2, BAIAP3, ENSG00000280298, ENSG00000229759, AL355483.3, AC137590.2,
RNVU1-14, ENSG00000248120, CYP3A137P, ENSG00000256035, SNX24, ZNF282, TFIP11, TYMSP2, CLIP3, NDUFAF7, SLC38A5, MIR548AL, AC243654.3, MGAT5, ENSG00000259337, ZNF230, ENSG00000250645, MIR222, IGHV3-72, LINC02658, CAMKV, CBR3-AS1, ENSG00000144785, SMPD2, AC011481.1,
PTPN22, KXD1, ENSG00000236612, MPV17L, RPL4P1, AC104785.1, MIR668, ACTE1P, ENSG00000221753, TRBV24OR9-2, RPS10P22, RNU2-39P, ASNSD1, FHIP1B, ENSG00000234425, RPL18, TTC38, ENSG00000238842, ENSG00000181227, SLC30A9, ENSG00000223559, THNSL1, CCDC122, LOC100128939, AL359091.4,
ACAA1, FCF1P10, LINC02023, AF279873.4, PEDS1-UBE2V1, GALNT10, ENSG00000279406, RNU6-126P, TOM1, RPL13AP21, RNU2-60P, IGSF11, HAS2, LINC00642, FBLN1, ZNF428, TTC12-DT, PARK7, AC114316.1, WASIR2, SNORA65, ENSG00000227397, TCEA1, RPL21P53, AP2A1,
PCDHB18P, HELB, HNRNPA1P17, ENSG00000274230, AL732437.1, LOC100506271, RAB17, AGBL5-AS1, AC004597.1, NPDC1, ENSG00000274915, ENSG00000269383, FHIT, ENSG00000253013, TMEM163, ENSG00000217950, ZFAS1, ERVV-1, RN7SKP50, AC005828.3, SYTL4, ZNF440, ENSG00000228663, SBK3, AC106872.5,
PRSS47P, CFAP47, ENSG00000258605, RN7SL282P, TIPARP, ALG11, ENSG00000213730, WFDC11, PRNT, DSCAML1, ENSG00000279693, LOC124900890, LINC00426, FAM117A, PRELID3A, LCT-AS1, TRGV4, ENSG00000261884, CELA2A, TTC7B-AS2, STAP2, PGS1, MTND3P25, ENSG00000237073, MUS81,
CNOT4, RXYLT1-AS1, ENSG00000249311, AF111169.3, IFIT1, ENSG00000280241, RNU1-34P, ENSG00000189295, RPL27P2, ENSG00000279792, ENSG00000213050, ELL2, UBQLN1-AS1, ENSG00000213731, NUDT5, LINC00676, SEMA4F, RPLP1P13, TIMM10B, SDCBP2-AS1, Z99716.1, ENSG00000202260, CDCA3P1, LOC124900305, LRRC39,
GCSH, ENSG00000235924, MRPL16, LOC100288416, MTND4LP3, MICB, ZNF384, ENSG00000224584, ENSG00000255187, SUCLA2, LINC00469, ENSG00000225869, AL391069.1, ENSG00000224431, ENSG00000237854, LRCH1, ZNF519, ABHD1, ENSG00000272619, MATCAP1, CHRM1-AS1, AC024651.2, ALKBH8, MALSU1, ENSG00000251187,
CEP83-DT, AL137856.1, SEMA6A, ITPRIPL2, AC008641.1, PSMC2P1, RNF41, USP8P1, AL137024.1, RN7SL296P, AC027288.1, ENSG00000280959, RNU6-927P, CASP10, SNORD115-34, MTRFR, MIR3150A, LOC100419716, PMF1, AL354707.1, DLX2, ADISSP, ENSG00000249727, ENSG00000215586, DCAF4L2

Factor: AR (androgen receptor)
